Organism: Dictyostelium discoideum
Source: Gene Ontology annotations
Aspect: biological process
Evidence codes: IBA biological aspect of ancestor; IEA electronic annotation; ISS sequence or structural similarity

Genes annotated directly (6):
- DDB_G0272224 (NAD+ kinase family protein): involved in, IEA
- DDB_G0292442 (NAD+ kinase family protein): involved in, IEA
- kmo (kynurenine 3-hydroxylase): involved in, ISS
- mdhA (malate dehydrogenase): involved in, IBA
- mdhB (malate dehydrogenase): involved in, IBA
- mdhC (malate dehydrogenase): involved in, IBA

Further genes annotated to more specific terms (10):
kynu DDB_G0272048 DDB_G0288757 DDB_G0283951 naprt haao DDB_G0285539 nadsyn1 mcfO qprt

GO term: NAD+ metabolic process
The chemical reactions and pathways involving nicotinamide adenine dinucleotide (NAD+), a coenzyme that interconverts with its reduced form, NADH, in many redox and catabolic reactions.
Identifier: GO:0019674
Synonyms: NAD (oxidized) metabolic process; NAD (oxidized) metabolism; NAD metabolic process; NAD metabolism; nicotinamide adenine dinucleotide metabolic process; nicotinamide adenine dinucleotide metabolism
Parent terms: is a purine nucleotide metabolic process; is a nicotinamide nucleotide metabolic process
Child terms with annotated genes: glycerol-3-phosphate shuttle (1); NADP+ biosynthetic process (2); NAD+ biosynthetic process (7); NAD+ catabolic process (2); malate-aspartate shuttle (1)
